Tim23 translocase of inner mitochondrial membrane complex subunits (TIMM23)
Drosophila melanogaster, FlyBase gene groups

Identifier: FBgg0001907
Parent terms: subgroup of Mitochondrial protein transport system (MPT)
Child terms with annotated genes: Tim23[sort]-specific subunits (TIM23SSU) (2); Tim23 translocase core subunits (TIMM23C) (7); Presequence translocase-associated motor subunits (PAM) (6); Tim50 presequence receptor subunits (TIM50F) (3)

Tim23[sort]-specific subunits (TIM23SSU) (2):
- CG6878 (uncharacterized protein)
- CG7382 (uncharacterized protein)

Tim23 translocase core subunits (TIMM23C) (7):
Tim17b1, CG1724, Tim17b2, Tim17a2, Tim17a1, Tim23, Tim17b

Presequence translocase-associated motor subunits (PAM) (6):
- blp (black pearl)
- CG11779 (uncharacterized protein)
- CG1409 (uncharacterized protein)
- CG7394 (uncharacterized protein)
- Hsc70-5 (Heat shock protein 70 cognate 5)
- Roe1 (Roe1)

Tim50 presequence receptor subunits (TIM50F) (3):
ttm2 ttm3 ttm50
